Risperidone
Homo sapiens, Harmonizome dataset HMDB Metabolites of Enzymes

A member of the class of pyridopyrimidines that is 2-methyl-6,7,8,9-tetrahydropyrido[1,2-a]pyrimidin-4-one carrying an additional 2-[4-(6-fluoro-1,2-benzoxazol-3-yl)piperidin-1-yl]ethyl group at position 2. (Chemical Entities of Biological Interest Ontology, CHEBI_8871)

Link: http://www.hmdb.ca/metabolites/HMDB05020
Set type: metabolite
Association: protein-metabolite associations by manual literature curation
Measurement: association by literature curation

Genes (7):
ADRA1A ADRA1B ADRB1 CYP2D6 DRD2 HRH1 HTR2A
